LYSMD1
Homo sapiens, miEAA, NPInter mature

microRNAs (6):
- hsa-miR-219a-2-3p
- hsa-miR-516a-3p
- hsa-miR-34a-3p
- hsa-miR-186-3p
- hsa-miR-4272
- hsa-miR-421
